sevenless signaling pathway (GO:0045500)
Drosophila melanogaster, FlyEnrichr library GO Biological Process GeneRIF Predicted zscore

Set type: genes predicted for the term from their co-expression with genes already linked to it

Genes (36):
aop, babo, cnk, Dark, E2f1, emb, ena, Ge-1, hep, Hipk, kuz, loco, mei-41, Moe, Nup214, Patj, pds5, Pi3K92E, pnr, pnt, PPO3, Prosap, Rap1, RhoGAP18B, Rip11,
robo1, Sec6, SMC1, Spc105R, spi, step, trr, Vang, wge, yata, zfh1
